Organism: Homo sapiens
Source: Harmonizome dataset CTD Gene-Chemical Interactions
Set type: chemical
Association: gene-chemical associations by manual literature curation
Measurement: association by literature curation

Genes (329):
VIM, EEF2K, NFKB1, CXCR4, IL1B, PC, PARP1, DGKD, H4C16, PSMA1, THBS2, STK11, ERBB3, G6PC1, CX3CL1, ITGA2B, TNFRSF11B, FRK, EIF4EBP1, APOA1, AKT2, REN, GLB1, PDK1, SPHK1,
NKX6-1, ZWINT, POMC, HSPA9, SLC2A3, MORN4, TP53, ADRA1A, IL6ST, NNT, SMAD4, SLC2A5, MAPK1, GAST, SELP, NOS3, KIF5B, FOXA2, SMAD2, PRKCD, CEACAM1, EEF1A1, SOD2, CXCL8, CD14,
AHR, LCT, TGFB1, MGAM, ITGB1, MRAS, CALM2, AGER, CDH1, PYGL, CASP9, CCN2, CD151, EGF, SLC11A2, CAPN1, ESRRA, FN1, IL6, ADRB2, FOXO1, IGF1R, AIFM1, DHPS, HRAS,
PIK3R1, SLC2A7, NGF, FGF7, XRCC5, PRKAA2, PPARGC1A, ADIPOQ, ARNT, XBP1, INSR, TRPM7, TBC1D4, CPT1A, ATP1A1, EHD3, EIF2S1, PRKAA1, SLC2A2, FGF21, TJP1, IAPP, MYLK, AKR1B1, SIRT3,
EEF2, SLC12A1, UCP2, TLR4, SLC12A2, NR1I2, JUN, PKM, NAMPT, VCAM1, BCL2, CREB1, RNASEL, FOS, OAT, RPS6, MFAP3, VDR, ALB, XRCC6, RELA, HSPA5, LPL, S1PR2, SYT1,
NPPA, TLR2, MMP9, INS, IFNG, PAIP2, DAXX, FTH1, OCLN, CKB, LAMP2, PEBP1, SIRT4, TGFBR1, MAPK8, PRKG1, CHAC1, SMAD3, ICAM1, STAT3, ATL1, ALDH1B1, ABCC2, SEC13, ENDOG,
PKLR, CAT, CRMP1, SLC5A2, LDHA, LEP, ACACA, PYY, PRKAR2B, SLC30A8, SHBG, SLC25A10, SNAP25, ACTB, TIMP2, SERPINE1, DCX, IL17A, PRNP, ITGB3, ACE, GSK3B, PPARG, STAT1, CYBA,
THBS1, SLC25A22, TGFA, COX5B, IRS1, HNF4A, PRKCB, MORF4L2, UCP1, VEGFA, ABCB1, RAC1, PRKCZ, EIF4E, NFKBIA, SLC2A1, SLC8A1, AGT, SIRT1, HSPD1, NAPA, NTS, GLRX, SLC2A11, KDR,
SLC25A1, NPY, CEBPD, MLXIPL, EIF2AK2, GAPDH, TNF, COL3A1, USF2, PDX1, HIF1A, GCG, ADIPOR2, EIF4G1, CDKN2A, ESR1, JAK2, SYP, MYH2, CASP3, CCL2, NRG1, MAPK9, LDHB, CDC42,
ARL4D, EDN3, TXNIP, MYC, RPS12, TRIB3, HNF1A, LAMP1, DBN1, PRKCA, ALOX5, CEBPA, NOS1, NR3C1, RHOA, FGF2, CASP8, IL1RN, CHKB, ABCC1, NCF1, BCL2L1, NFE2L2, PCNA, PCK2,
KEAP1, P4HA1, PTGS2, NOS2, EDN1, COMMD9, MDK, MAFA, KIF1A, MMP14, BAX, RPSA, NOL6, TGFBR2, KCNMB1, IRS2, SLC5A1, CASP1, PPARA, SP1, CYBB, TRAF3, SIM2, PON2, RETN,
ADRB3, BAD, SRC, CEBPB, XDH, NDRG2, CAV1, MAPK3, GLP1R, MT-ATP6, NOX1, SPP1, KDM1A, CTNNB1, GJA1, TUBA1A, UCP3, FAS, AKT1, GSR, MAPK14, FOXO3, TSPAN7, ACTG1, PAFAH1B1,
SLC2A4, GH1, MMP2, SOD1, FASN, SLC2A9, ACTA2, RPL13A, HMOX1, ATP6AP2, H3-4, HSPB1, CTSB, DDIT3, CYCS, CALY, KRT20, AQP3, ACO2, KCNMA1, ATAD1, SREBF1, MAP3K5, MTOR, MMP1,
PDP1, AGTR1, SELENOP, NR2F1

Gene set: Glucose
An aldohexose used as a source of energy and metabolic intermediate. (Chemical Entities of Biological Interest Ontology, CHEBI_17234)
Link: http://ctdbase.org/detail.go?type=chem&acc=D005947
